Organism: Homo sapiens
Source: Enrichr library Orphanet Augmented 2021
Set type: genes associated with a disease
Resource: http://www.orphadata.org/

Genes (102):
- FNDC3B (fibronectin type III domain containing 3B)
- ABI3BP (ABI family member 3 binding protein)
- CAST (calpastatin)
- TGM2 (transglutaminase 2)
- SLPI (secretory leukocyte peptidase inhibitor)
- SERPINA3 (serpin family A member 3)
- EMP1 (epithelial membrane protein 1)
- CTSB (cathepsin B)
- C1S (complement C1s)
- IL36R (interleukin 36 receptor)
- C1QC (complement C1q C chain)
- SELENOP (selenoprotein P)
- GSN (gelsolin)
- A2M (alpha-2-macroglobulin)
- TCIM (transcriptional and immune response regulator)
- CFB (complement factor B)
- GBP3 (guanylate binding protein 3)
- MRC1 (mannose receptor C-type 1)
- AKR1C2 (aldo-keto reductase family 1 member C2)
- CFH (complement factor H)
- IFI27 (interferon alpha inducible protein 27)
- GABRE (gamma-aminobutyric acid type A receptor subunit epsilon)
- THBD (thrombomodulin)
- C1QA (complement C1q A chain)
- ANPEP (alanyl aminopeptidase, membrane)
- C2 (complement C2)
- LTBR (lymphotoxin beta receptor)
- ECM2 (extracellular matrix protein 2)
- FAM114A1 (family with sequence similarity 114 member A1)
- SGMS2 (sphingomyelin synthase 2)
- ABCC3 (ATP binding cassette subfamily C member 3)
- OSMR (oncostatin M receptor)
- CCL14 (C-C motif chemokine ligand 14)
- ALDH1A1 (aldehyde dehydrogenase 1 family member A1)
- RNASE1 (ribonuclease A family member 1, pancreatic)
- C4B (complement C4B (Chido/Rodgers blood group))
- IGFBP7 (insulin like growth factor binding protein 7)
- DCN (decorin)
- C1R (complement C1r)
- AADAC (arylacetamide deacetylase)
- CD46 (CD46 molecule)
- RNASE4 (ribonuclease A family member 4)
- LUM (lumican)
- PALMD (palmdelphin)
- AKR1C1 (aldo-keto reductase family 1 member C1)
- IL33 (interleukin 33)
- NFE2L2 (NFE2 like bZIP transcription factor 2)
- C1QB (complement C1q B chain)
- C6 (complement C6)
- AHR (aryl hydrocarbon receptor)
- TGFBI (transforming growth factor beta induced)
- GPX3 (glutathione peroxidase 3)
- DAB2 (DAB adaptor protein 2)
- ADGRF5 (adhesion G protein-coupled receptor F5)
- TM4SF1 (transmembrane 4 L six family member 1)
- STOM (stomatin)
- PLSCR4 (phospholipid scramblase 4)
- APOL1 (apolipoprotein L1)
- ITGA1 (integrin subunit alpha 1)
- DHRS3 (dehydrogenase/reductase 3)
- CFI (complement factor I)
- C4A (complement C4A (Chido/Rodgers blood group))
- CXCL2 (C-X-C motif chemokine ligand 2)
- TNS1 (tensin 1)
- DEPP1 (DEPP autophagy regulator 1)
- C3 (complement C3)
- RIN2 (Ras and Rab interactor 2)
- NNMT (nicotinamide N-methyltransferase)
- IL1R1 (interleukin 1 receptor type 1)
- SAA2 (serum amyloid A2)
- PDK4 (pyruvate dehydrogenase kinase 4)
- AKR1C3 (aldo-keto reductase family 1 member C3)
- GPNMB (glycoprotein nmb)
- HSD11B1 (hydroxysteroid 11-beta dehydrogenase 1)
- SEC16B (SEC16 homolog B, endoplasmic reticulum export factor)
- TLR3 (toll like receptor 3)
- UBD (ubiquitin like modifier D)
- SERPING1 (serpin family G member 1)
- FMO2 (flavin containing dimethylaniline monoxygenase 2)
- FMOD (fibromodulin)
- CP (ceruloplasmin)
- TMBIM1 (transmembrane BAX inhibitor motif containing 1)
- ADH1C (alcohol dehydrogenase 1C (class I), gamma polypeptide)
- TINAGL1 (tubulointerstitial nephritis antigen like 1)
- DEFB1 (defensin beta 1)
- LYVE1 (lymphatic vessel endothelial hyaluronan receptor 1)
- IL13RA1 (interleukin 13 receptor subunit alpha 1)
- FAM20A (FAM20A golgi associated secretory pathway pseudokinase)
- CYBRD1 (cytochrome b reductase 1)
- SLCO2B1 (solute carrier organic anion transporter family member 2B1)
- ADH1B (alcohol dehydrogenase 1B (class I), beta polypeptide)
- HNMT (histamine N-methyltransferase)
- CXCL1 (C-X-C motif chemokine ligand 1)
- PLD1 (phospholipase D1)
- PLA2R1 (phospholipase A2 receptor 1)
- CD59 (CD59 molecule (CD59 blood group))
- RARRES1 (retinoic acid receptor responder 1)
- ANXA4 (annexin A4)
- SRPX2 (sushi repeat containing protein X-linked 2)
- DPT (dermatopontin)
- SAA1 (serum amyloid A1)
- EPAS1 (endothelial PAS domain protein 1)

Gene list: Atypical hemolytic uremic syndrome with complement gene abnormality ORPHA:544472
